Set: increased mean corpuscular hemoglobin concentration
Species: Mus musculus (genes given as human orthologs)
Database: Harmonizome dataset MPO Gene-Phenotype Associations
Description: greater than the normal Hgb/Hct; the average hemoglobin concentration in a given volume of packed red cells, calculated from the hemoglobin therein and the hematocrit, in erythrocyte indices (Mammalian Phenotype Ontology, MP_0005641)
Link: http://www.informatics.jax.org/searches/Phat.cgi?id=MP:0005641
Set type: phenotype
Association: gene-phenotype associations from phenotyping studies of knockout mice
Measurement: association by various assays depending on phenotype

Genes (25):
KDM8, CDK6, ADD2, XBP1, IFT20, ATP8A1, ZC3HC1, USP3, GRHL3, EPB42, SLC52A3, NR1D2, YIPF1, MYSM1, C1QBP, KCNJ12, ULK1, KIT, MINDY1, B9D1, ADD1, KEL, SKIDA1, CLK1, KITLG
